Organism: Macaca mulatta
Source: Gene Ontology annotations
Aspect: biological process
Evidence codes: IEA electronic annotation

Genes annotated directly (1):
- EDNRA (endothelin receptor type A): involved in, IEA

GO term: podocyte apoptotic process
Any apoptotic process in a glomerular visceral epithelial cell.
Identifier: GO:1903210
Synonyms: glomerular podocyte apoptotic process; glomerular visceral epithelial cell apoptotic process
Parent terms: is a epithelial cell apoptotic process
